Transcription factor: OVOL3 (ovo like zinc finger 3)
Species: Homo sapiens
Database: ChEA3 tissue library, heart
Content: genes co-expressed with the factor in samples of this tissue

Co-expressed genes (300):
ATP4B, RP11-402L5.2, AC083822.2, CTC-507E2.2, RP11-255A11.4, RP11-1H8.1, PPP1R14BP5, ATP6V1G1P6, RP11-243J16.8, CYCSP11, RP11-479I16.2, NDUFB1P1, MRPS10P2, AC006499.2, RP11-457I16.4, LACRT, RP11-59H7.1, RP11-69M1.1, RPL5P16, RPL36P18, AC006077.4, AC009474.1, AC105443.2, RP4-673D20.4, RP11-480G3.1,
OR55B1P, RP13-766D20.1, RP11-655M14.14, RP11-373A6.1, PRELID1P2, MTND4LP24, AC097533.1, OR10G8, RP4-743O11.1, ZAN, RP11-324F21.1, OR11M1P, OR2AG1, TRBV29OR9-2, RP11-583F24.5, OR1AA1P, OR5F2P, OR2M2, RBMXL3, ARIH2P1, MZT1P1, MTATP6P21, AC006499.6, ATP5MFP1, RP3-425C14.7,
AC074375.1, RP11-85D18.1, DNAJC19P7, BARHL1, MTCYBP28, RP11-216F5.1, ZNF519P4, RP5-827A12.2, RP11-718L23.1, RP11-561N12.8, RP11-1G11.2, RP1-125I3.4, GOLGA2P4, EEF1A1P39, AC010740.1, GAPDHP34, RP11-846F4.10, RP11-58O3.1, KRTAP12-4, RP11-492M19.3, TRMT112P3, RP11-676B18.2, RP11-346C16.6, RP11-471N19.1, OR13C9,
OR13F1, SRD5A3P1, ZNF299P, RP11-447E20.1, NOP56P2, CT45A5, SPAG11B, PROP1, RP11-644F5.12, AC006499.4, RP11-98H4.4, OR13D2P, NMNAT1P3, USP17L8, BNIP3P20, AC007679.4, IGKV2OR2-7, IGKV2OR2-7D, HLA-Z, GSTP1P1, VCY, VCY1B, RP11-129O7.2, RP11-959F10.4, RP11-432I13.6,
RP11-480D4.5, MTND3P16, CT45A10, OR4F21, IL9, MRPL57P8, AP000438.4, RP11-308D16.1, RP11-420H19.2, RNF225, AC091180.1, OR51I2, RP11-438N5.4, ADH5P3, SNRPGP12, BX682235.1, CYCSP2, RP11-180P8.4, RP11-208G20.3, COX6B1P3, RPL31P60, RP1-154J13.2, CIMIP7, RP11-111N20.4, AC004866.3,
OR2X1P, H3P26, CTD-2272D18.2, RP11-224O19.5, RP11-375N15.1, RP11-554D14.3, YRDCP1, CST9LP2, RP11-395I6.1, RP11-481A20.4, KRT19P4, BRI3P1, RP11-489M13.3, TXNP1, AC074338.5, RP11-10G15.4, OR5AW1P, RP11-475D10.5, AC079112.1, AC005559.3, RP11-119F7.6, AC006499.1, FOXR1, COP1P1, RP1-154J13.3,
RP11-1180F24.3, RP1-272E8.2, C1GALT1P3, DPPA5P4, RPL35AP30, RP11-1053O12.1, CTC-422A18.1, RP11-98D18.7, CTD-2278B20.1, GMFBP1, AC093166.2, SNRPFP2, OR52L1, RP11-1017G21.3, MTND4P34, NIFKP9, PIGQP1, RPS24P14, SNRPGP9, RP11-689J19.1, FGFR3P6, RP4-630J13.1, RP13-13A3.1, AC008173.1, CTC-320C6.1,
SPINT5P, RP11-1324A7.2, SIGLEC30P, AC012362.3, AC013442.1, RP11-19P22.7, MRPL49P2, RP11-434C1.6, RP11-302K17.4, OR52E8, IGLCOR22-1, RP11-303G3.9, NFU1P2, AC007041.2, RP1-85D24.3, DNM1P38, LUZP4P1, OR13C4, RP11-351E7.2, RP11-139E19.2, RNASE8, SEPTIN2P1, GALP, RP11-1021O19.2, PGAM1P13,
PAWRP1, RP11-746P2.5, RPL31P47, HSPD1P14, RP11-151G12.2, RP11-57G22.1, RP11-693I21.1, RP11-26F2.2, RP11-98H4.1, H2AZP6, SUPT4H1P1, RP11-345I18.1, COX6B1P1, CTD-2342N23.2, PCNPP4, IGKV2OR2-8, GPR143YP, RP11-476I15.5, RP3-422G23.4, RP11-399N22.3, ANKRD60, RP11-431K24.2, MTATP6P13, BNIP3P38, RBISP2,
CTD-3244O18.5, AF146191.6, AC084121.17, RP11-753G20.2, CDY7P, AC016696.1, RP11-715F3.1, DPRXP5, AC006499.5, AC010975.2, HIF1AP1, LIN28AP1, CTD-2313J17.3, RP11-115A14.1, RP11-397D21.1, CTA-313A17.5, RP11-467J12.3, DEFB135, RP11-312P21.2, MRPS21P9, UBL5P2, MTCO3P24, C20orf173, MARK3P3, EFCAB14P1,
RP11-692M12.5, RP11-109M19.4, RP11-811I15.1, DDX39AP1, RP11-114G11.3, INSM2, SERPINB8P1, PCNPP2, TPM3P3, TOMM22P4, RP1-321E8.5, CTBP2P5, GPR32P1, RPL23AP68, NRBF2P4, KB-1073A2.1, TRGV6, RP11-707O23.5, ABITRAMP1, RPS3AP35, FNDC3CP, RP11-689E3.2, RP11-588D3.1, RP11-662I13.1, COX6CP15,
OR6R1P, RPL7AP72, RP6-43L17.1, SUMO2P2, RP4-700A9.1, RPL7P39, IGKV2OR2-10, IGKV3D-7, RP11-484D4.3, WBP2P1, AC079781.8, RP11-70K10.2, CTD-2537L20.1, NOS2P1, RP11-580J4.1, RP11-420H19.1, RP3-435K13.1, S100A11P1, RP11-702M1.2, TRAJ37, RP11-9M16.3, HMGB3P23, RPS3AP3, RP11-25J3.2, RP11-434C1.5
